Gene list: Syndactyly (MP:0000564)
Species: Mus musculus
Database: Enrichr library KOMP2 Mouse Phenotypes 2022
Set type: genes associated with a phenotype
Resource: https://www.mousephenotype.org/

Genes (10):
Pcdh18 Tmem132a Gbx1 Fbn2 Grhl2 Pcgf3 Rgl1 Fuz Smoc1 Snx3
